microRNA set: sodium:chloride symporter activity (GO:0015378)
Species: Homo sapiens
Database: miEAA, GO Annotations indirect mature

microRNAs (28):
hsa-miR-4285, hsa-miR-4469, hsa-miR-151b, hsa-miR-519e-5p, hsa-miR-7845-5p, hsa-miR-623, hsa-miR-515-5p, hsa-miR-4685-3p, hsa-miR-4779, hsa-miR-211-3p, hsa-miR-4287, hsa-miR-4745-3p, hsa-miR-6780b-3p, hsa-miR-1538, hsa-miR-548e-5p, hsa-miR-4524a-3p, hsa-miR-5680, hsa-miR-2355-3p, hsa-miR-151a-5p, hsa-miR-136-5p, hsa-miR-4780, hsa-miR-629-3p, hsa-miR-6867-3p, hsa-miR-4329, hsa-miR-665,
hsa-miR-676-3p, hsa-miR-335-5p, hsa-miR-7113-3p
